# Unfavorable prognostic genes in Pancreatic Adenocarcinoma (TCGA) (part 2 of 2)

Organism: Homo sapiens
Source: Human Protein Atlas

Genes, continued:
- EFNA5: (potential, p 8.03e-4)
- MT2A: (validated, p 6.39e-4)
- CIT (citron rho-interacting serine/threonine kinase): (potential, p 1.36e-4)
- CAB39: (potential, p 1.18e-4)
- SLC52A3: (potential, p 5.25e-4)
- ARHGAP21: (potential, p 2.68e-4)
- SLC2A1: (potential, p 8.01e-4)
- SPRR1A: (potential, p 1.50e-4)
- RABGEF1: (validated, p 3.48e-5)
- QTRT2: (potential, p 6.26e-4)
- PPA1: (potential, p 3.66e-4)
- PCDH1: (potential, p 4.25e-4)
- ZPLD1: (potential, p 1.59e-4)
- VKORC1L1: (potential, p 8.64e-5)
- KRT7: (validated, p 4.87e-5)
- SSH3: (potential, p 2.27e-4)
- TMEM179B: (potential, p 4.55e-5)
- GART: (potential, p 5.85e-4)
- ADGRF4: (validated, p 3.48e-4)
- OAS3: (potential, p 6.47e-5)
- TTC9C: (potential, p 6.48e-4)
- PLEC: (potential, p 5.24e-4)
- CDK6: (validated, p 7.99e-6)
- ANXA8 (annexin A8): (potential, p 9.96e-5)
- CBX3: (potential, p 1.77e-4)
- ZNF488: (potential, p 1.70e-6)
- HSPA1B: (potential, p 2.28e-4)
- STRN: (potential, p 2.50e-4)
- PAIP1: (potential, p 6.01e-4)
- IL1RAP: (potential, p 4.45e-4)
- KLK6: (potential, p 7.75e-4)
- ARHGAP32: (potential, p 1.22e-4)
- COMMD2: (validated, p 7.48e-4)
- EMP1: (potential, p 9.74e-5)
- DHX15: (potential, p 2.95e-5)
- TRPS1: (validated, p 2.72e-5)
- KIFC1: (potential, p 3.61e-4)
- ANKRD50: (potential, p 2.52e-4)
- DRG1: (potential, p 3.68e-4)
- C14orf119: (potential, p 1.88e-4)
- BHLHE40: (potential, p 5.16e-4)
- SERPINB3: (potential, p 4.25e-4)
- GMPS: (validated, p 6.88e-6)
- GTPBP10: (potential, p 5.78e-5)
- QSER1: (potential, p 1.77e-4)
- YES1: (potential, p 2.08e-4)
- TTC27: (validated, p 3.24e-4)
- MALL (mal, T cell differentiation protein like): (potential, p 1.09e-4)
- KLF5 (KLF transcription factor 5): (potential, p 6.40e-4)
- CASK: (potential, p 8.53e-4)
- LDLR: (potential, p 9.21e-5)
- ASPH: (potential, p 4.57e-5)
- POC1A: (potential, p 2.93e-4)
- STAT1: (potential, p 3.82e-4)
- CXorf38: (potential, p 1.18e-4)
- MUC5AC: (potential, p 7.84e-4)
- MET: (potential, p 6.80e-6)
- SLC30A1: (potential, p 2.22e-4)
- MRPL13: (validated, p 7.93e-4)
- DEPDC1: (potential, p 7.83e-6)
- LRRC1: (potential, p 9.45e-5)
- SLC44A1: (potential, p 9.71e-4)
- CDC6: (validated, p 5.64e-4)
- IGF2BP3: (potential, p 3.25e-5)
- CLNS1A: (potential, p 6.04e-5)
- FNDC3B (fibronectin type III domain containing 3B): (validated, p 8.50e-4)
- UBE2D1: (potential, p 8.41e-4)
- CKS1B: (potential, p 5.65e-4)
- TRIM29: (potential, p 4.33e-5)
- AHNAK: (potential, p 6.65e-4)
- CHEK1: (potential, p 2.38e-7)
- RFC4: (validated, p 9.44e-4)
- SSRP1: (potential, p 3.82e-4)
- NDC1: (potential, p 4.18e-4)
- ARHGAP23: (potential, p 4.73e-5)
- EDN2 (endothelin 2): (potential, p 4.74e-4)
- EZR: (potential, p 1.85e-4)
- MYO5C (myosin VC): (potential, p 7.53e-4)
- SDC1: (potential, p 4.54e-4)
- CIB1 (calcium and integrin binding 1): (potential, p 5.07e-4)
- AUNIP: (potential, p 6.95e-4)
- CSNK2A1: (potential, p 6.69e-4)
- C5orf46: (potential, p 2.50e-4)
- NUMB: (potential, p 1.06e-4)
- PRORP: (potential, p 6.28e-4)
- KRT13: (potential, p 1.57e-5)
- SFTPA2: (potential, p 4.38e-4)
- PALB2: (potential, p 4.65e-4)
- B4GALT5: (potential, p 1.30e-4)
- U2SURP: (potential, p 7.13e-4)
- DDX60L: (potential, p 5.18e-5)
- PLBD1: (potential, p 5.60e-4)
- PLAAT4 (phospholipase A and acyltransferase 4): (potential, p 3.31e-5)
- SACK1A: (validated, p 5.30e-6)
- PRC1: (potential, p 5.00e-5)
- UHRF1: (potential, p 1.08e-5)
- ITGA3: (validated, p 1.33e-4)
- BZW1: (validated, p 3.05e-4)
- PPTC7: (potential, p 1.10e-4)
- LRRC8E: (potential, p 6.20e-5)
- PRRG1: (potential, p 1.81e-4)
- GNPNAT1: (potential, p 2.24e-4)
- ACY1: (potential, p 2.86e-4)
- IFITM2: (potential, p 7.27e-4)
- TTC7A: (validated, p 1.81e-4)
- AK4: (potential, p 2.75e-5)
- ETV6: (potential, p 7.53e-4)
- UBE2C: (validated, p 3.28e-4)
- DUSP10: (potential, p 3.87e-4)
- RETSAT: (potential, p 7.52e-4)
- CDC25C: (potential, p 1.95e-4)
- TES: (potential, p 5.99e-5)
- PUDP: (potential, p 4.19e-5)
- TAF1D (TATA-box binding protein associated factor, RNA polymerase I subunit D): (validated, p 2.73e-4)
- PTGES: (potential, p 5.87e-4)
- KIF20A: (potential, p 2.06e-5)
- ZWILCH: (potential, p 2.97e-4)
- ARL6IP1 (ARL6 interacting reticulophagy regulator 1): (potential, p 5.01e-4)
- F3: (potential, p 1.26e-5)
- OSBP: (potential, p 3.99e-4)
- HAUS2: (potential, p 3.72e-4)
- CCNE1: (potential, p 2.08e-4)
- EIF2A: (potential, p 8.26e-5)
- SLC16A1: (potential, p 4.85e-4)
- BMP4: (potential, p 3.10e-4)
- HACD2: (potential, p 9.83e-5)
- DKK1: (validated, p 8.95e-5)
- SULT1A3: (potential, p 6.21e-4)
- MROH6: (potential, p 9.59e-4)
- IFNAR1: (potential, p 2.94e-4)
- EIF3H: (potential, p 1.78e-4)
- SEMA3C: (potential, p 1.11e-4)
- UGT1A10: (potential, p 7.11e-4)
- PTER: (potential, p 7.14e-4)
- CAV2: (potential, p 9.59e-6)
- HPDL: (potential, p 7.76e-4)
- INPP4B: (potential, p 4.59e-5)
- PLAU: (potential, p 8.64e-5)
- S100A13: (potential, p 9.18e-4)
- MTHFD2: (potential, p 6.92e-4)
- LAMA3: (potential, p 5.11e-6)
- HNMT: (potential, p 5.07e-4)
- CCDC6: (potential, p 3.32e-4)
- HSBP1L1: (potential, p 8.22e-6)
- CAST: (potential, p 3.07e-5)
- MRPS22: (potential, p 2.33e-6)
- COL17A1: (potential, p 3.96e-7)
- INSIG2: (validated, p 1.29e-6)
- SNRPB2: (potential, p 3.73e-4)
- KIF18A: (validated, p 1.10e-4)
- HAS3 (hyaluronan synthase 3): (potential, p 8.68e-4)
- WASL: (potential, p 3.77e-4)
- PCSK6: (potential, p 3.82e-4)
- CGB7: (potential, p 3.19e-4)
- ANXA8L1: (potential, p 3.03e-5)
- H3C10: (potential, p 5.14e-6)
- GPRC5A: (potential, p 9.31e-5)
- ALPG: (potential, p 5.30e-4)
- SH2D4A: (potential, p 2.31e-4)
- DDX21: (potential, p 8.28e-4)
- TTK: (validated, p 8.10e-5)
- ANLN: (validated, p 5.53e-6)
- NCBP2: (potential, p 6.44e-5)
- HTR1D (5-hydroxytryptamine receptor 1D): (potential, p 2.09e-4)
- HJURP: (potential, p 1.07e-5)
- ARHGAP42: (potential, p 1.20e-4)
- CDIN1: (potential, p 5.10e-4)
- ADAM15: (potential, p 1.73e-4)
- ACOT9: (potential, p 6.50e-4)
- UBA1: (potential, p 6.10e-4)
- RPS27L: (potential, p 4.81e-4)
- SPRR2D: (validated, p 7.74e-4)
- CHMP3: (potential, p 3.77e-4)
- HS2ST1 (heparan sulfate 2-O-sulfotransferase 1): (potential, p 5.96e-4)
- INTS13 (integrator complex subunit 13): (validated, p 2.67e-5)
- SLURP1: (potential, p 1.89e-4)
- PTPN14: (potential, p 9.17e-4)
- SAMD9: (potential, p 2.34e-4)
- PDZK1IP1: (potential, p 2.93e-4)
- ATL3: (potential, p 5.90e-5)
- SSBP1: (potential, p 6.73e-5)
- C1RL (complement C1r subcomponent like): (potential, p 3.53e-4)
- CDCP1 (CUB domain containing protein 1): (potential, p 1.83e-4)
- MTPN: (potential, p 2.05e-4)
- KLK11: (validated, p 7.44e-5)
- KCNN4: (potential, p 9.06e-5)
- SLC35F2: (potential, p 6.72e-5)
- SRPK1: (potential, p 5.69e-4)
- IL1RN: (potential, p 5.71e-4)
- PATJ: (potential, p 3.89e-4)
- RHOF (ras homolog family member F, filopodia associated): (potential, p 2.54e-4)
- FOXM1: (validated, p 4.39e-4)
- SIAH2 (siah E3 ubiquitin protein ligase 2): (potential, p 3.31e-4)
- BLVRB: (potential, p 7.61e-5)
- MRPL15: (potential, p 6.25e-4)
- SERPINB5: (potential, p 1.14e-5)
- SOCS5: (potential, p 9.33e-4)
- EFCAB14: (potential, p 1.41e-4)
- ZDHHC20: (potential, p 1.40e-4)
- DLGAP5: (validated, p 1.28e-5)
- MPZL2: (potential, p 9.41e-5)
- SKA1: (potential, p 8.72e-4)
- DENND1B: (potential, p 9.39e-4)
- C1orf116: (potential, p 4.11e-4)
- CIP2A: (validated, p 7.37e-4)
- DCBLD2: (validated, p 4.98e-4)
- IL20RB: (potential, p 2.26e-4)
- SH3KBP1: (potential, p 5.62e-4)
- METAP1: (potential, p 3.18e-4)
- CYP27C1: (validated, p 8.31e-4)
- KIF11: (potential, p 8.86e-5)
- NOB1: (potential, p 8.05e-4)
- B4GALT1: (potential, p 6.63e-4)
- P3H2: (potential, p 4.33e-4)
- TKT: (potential, p 4.35e-4)
- CXCL10: (potential, p 3.36e-4)
- AK2: (potential, p 1.93e-4)
- LAMB3: (potential, p 4.09e-4)
- PRPF40A: (validated, p 4.65e-5)
- ADGRG6: (validated, p 4.01e-6)
- PCLAF: (potential, p 9.22e-4)
- LIPH: (potential, p 3.33e-4)
- RAB11A: (potential, p 1.56e-5)
- FAM111B: (potential, p 6.45e-5)
- UCHL5: (potential, p 2.07e-4)
- PROM2: (potential, p 1.14e-4)
- SERP1: (potential, p 8.33e-5)
- PIK3C2G: (potential, p 7.22e-4)
- TMCC1: (potential, p 7.23e-4)
- CRYBG1 (crystallin beta-gamma domain containing 1): (validated, p 8.61e-4)
- TSKU: (potential, p 2.65e-4)
- AREG: (validated, p 6.75e-4)
- OTUD4: (potential, p 7.96e-4)
- GJB5: (potential, p 1.25e-4)
- P2RY2: (validated, p 8.61e-6)
- MXD1: (potential, p 7.42e-4)
- LDHA: (validated, p 4.52e-6)
- NAA50: (potential, p 3.79e-5)
- AMIGO2 (adhesion molecule with Ig like domain 2): (potential, p 7.72e-5)
- SERPINB1 (serpin family B member 1): (potential, p 3.95e-4)
- TMEM184C (transmembrane protein 184C): (potential, p 7.79e-4)
- RPE (ribulose-5-phosphate-3-epimerase): (potential, p 5.33e-4)
- TPGS2: (potential, p 7.68e-4)
- SYF2: (potential, p 9.70e-4)
- MKRN2OS: (potential, p 3.97e-4)
- STK3: (potential, p 2.19e-4)
- TATDN1: (potential, p 1.57e-4)
- NCK1: (potential, p 2.94e-4)
- PYGL: (potential, p 5.93e-4)
- KPNA2: (potential, p 2.68e-4)
- SAPCD2: (potential, p 2.59e-4)
- SPATS2L: (potential, p 7.42e-4)
- KIF13B: (potential, p 9.04e-4)
- CTSH: (potential, p 2.98e-4)
- GJB2: (potential, p 5.35e-4)
- RAD51: (validated, p 4.22e-4)
- UBASH3B (ubiquitin associated and SH3 domain containing B): (potential, p 1.44e-4)
- MAP3K13: (potential, p 3.85e-4)
- PSCA: (potential, p 3.08e-5)
- LMO7: (potential, p 8.16e-4)
- ZBED2 (zinc finger BED-type containing 2): (validated, p 6.03e-4)
- S100A2: (potential, p 3.73e-4)
- ITGA2: (potential, p 5.52e-5)
- F11R: (potential, p 4.26e-4)
- ATP13A3: (validated, p 3.77e-4)
- SEC23IP: (potential, p 2.85e-5)
- HMCES: (potential, p 3.98e-4)
- MSMO1: (potential, p 4.88e-4)
- MUC16: (validated, p 7.37e-4)
- CENPE: (potential, p 3.81e-5)
- ITGB7: (potential, p 6.63e-4)
- DHRS9: (potential, p 1.05e-4)
- CNBP: (potential, p 3.10e-4)
- SGMS2: (potential, p 1.67e-4)
- GJB3: (potential, p 1.22e-4)
- MRPL37: (potential, p 3.94e-4)
- HMBS: (potential, p 3.35e-4)
- CSNK1A1: (potential, p 6.44e-6)
- GGCX: (potential, p 1.75e-4)
- PRMT3 (protein arginine methyltransferase 3): (potential, p 1.39e-5)
- MT1E: (potential, p 5.74e-4)
- KRT16: (potential, p 1.50e-5)
- C11orf86: (potential, p 1.30e-5)
- PPCS: (potential, p 2.91e-4)
- PPP3CA: (potential, p 7.34e-4)
- FGFBP1: (potential, p 1.08e-4)
- FAM76B: (potential, p 4.04e-4)
- UBE2L6: (potential, p 1.79e-4)
- FA2H: (potential, p 4.04e-4)
- GALNT10: (potential, p 4.87e-4)
- CEP55: (potential, p 1.53e-5)
- DOCK5: (potential, p 8.42e-4)
- HNRNPA3 (heterogeneous nuclear ribonucleoprotein A3): (potential, p 4.82e-4)
- SCEL: (validated, p 1.22e-4)
- SLC44A2: (potential, p 7.30e-4)
- CRYBG2: (potential, p 4.22e-4)
- TRIM5: (potential, p 4.32e-4)
- BUB1: (potential, p 5.63e-5)
- SINHCAF: (potential, p 6.93e-4)
- ERBB2: (potential, p 6.95e-4)
- CDC45: (potential, p 4.08e-4)
- NMI: (validated, p 4.23e-4)
- NDUFB4: (potential, p 3.86e-4)
- PRDX3: (potential, p 9.89e-4)
- AURKA: (potential, p 2.32e-4)
- NCEH1: (potential, p 2.42e-4)
- EIF3M: (potential, p 3.13e-5)
- LY6D: (potential, p 1.91e-6)
- PTK6: (potential, p 2.73e-4)
- SLURP2: (potential, p 4.78e-5)
- KLF3: (potential, p 1.52e-5)
- RAB7A: (potential, p 3.95e-4)
- IGSF3: (potential, p 7.00e-4)
- PRRG4 (proline rich and Gla domain 4): (potential, p 1.96e-4)
- CHMP4A: (potential, p 7.60e-4)
- ERAP2 (endoplasmic reticulum aminopeptidase 2): (potential, p 1.11e-4)
- VEPH1: (validated, p 7.92e-4)
- NAPEPLD: (potential, p 7.56e-5)
- ACKR4: (potential, p 2.95e-4)
- TFCP2L1: (potential, p 8.41e-4)
- REPS2: (potential, p 2.91e-4)
- SPICE1: (potential, p 3.38e-4)
- MYO1E: (potential, p 8.75e-5)
- YWHAZ: (validated, p 3.44e-4)
- TC2N: (potential, p 5.11e-4)
- ARF6: (potential, p 5.66e-5)
- RAC1: (potential, p 1.16e-4)
- RB1CC1 (RB1 inducible coiled-coil 1): (potential, p 3.43e-4)
- CXCL5: (potential, p 6.69e-4)
- MRPL22: (validated, p 2.64e-5)
- RBM41: (validated, p 4.11e-4)
- NFE2L3: (potential, p 4.36e-4)
- SPAG5: (potential, p 7.56e-4)
- CDC20: (potential, p 7.75e-5)
- PTTG1: (potential, p 2.97e-4)
- HSD17B11 (hydroxysteroid 17-beta dehydrogenase 11): (potential, p 5.15e-4)
- C5orf22: (validated, p 3.26e-4)
- PKM: (potential, p 1.28e-4)
- TPRKB: (validated, p 1.60e-5)
- SAMD9L: (potential, p 1.53e-4)
- LSM12: (potential, p 3.12e-4)
- ATP11B: (potential, p 8.52e-4)
- CEMIP2: (potential, p 6.07e-4)
- WWP1: (potential, p 1.86e-4)
- CCNA2: (potential, p 3.55e-5)
- SMC4: (validated, p 3.84e-6)
- TROAP: (validated, p 1.43e-4)
- BRIP1: (potential, p 1.72e-4)
- CENPF: (potential, p 4.13e-4)
- AFAP1L2: (potential, p 1.22e-4)
- HMGA2: (validated, p 2.74e-5)
- SUMO1: (potential, p 5.65e-5)
- HMMR: (validated, p 6.82e-4)
- CDKN3: (potential, p 4.65e-4)
- YY1: (potential, p 5.50e-4)
- TSPAN6: (potential, p 1.14e-4)
- PRELID2: (potential, p 8.63e-4)
- EREG: (validated, p 9.01e-5)
- KRT8: (potential, p 5.69e-5)
- ARPIN-AP3S2: (potential, p 6.70e-4)
- ZNF185: (potential, p 1.42e-5)
- CD9: (potential, p 1.07e-4)
- USP1: (potential, p 6.98e-4)
- PSMD13: (potential, p 7.46e-4)
- RSF1: (validated, p 1.18e-4)
- MRPL19: (potential, p 5.63e-6)
- NEK2: (potential, p 2.35e-4)
- STN1: (potential, p 5.91e-4)
- UBE2T: (potential, p 5.47e-4)
- CGN: (potential, p 7.10e-4)
- POGLUT3: (potential, p 6.69e-4)
- LYPLA1: (validated, p 5.24e-4)
- SLC35D4: (potential, p 4.70e-5)
- SCYL2: (potential, p 4.65e-4)
- SYT12: (potential, p 9.09e-4)
- B3GNT2: (potential, p 6.80e-5)
- FMN1: (potential, p 8.16e-4)
- UACA: (potential, p 2.13e-5)
- STAMBP: (potential, p 8.03e-4)
- MTPAP: (potential, p 3.86e-4)
- MEAK7: (validated, p 4.60e-4)
- MYO19: (potential, p 5.02e-4)
- HEBP1: (validated, p 6.61e-4)
- PTPRR: (potential, p 8.04e-4)
- BRIX1: (potential, p 1.72e-4)
- FBXO22 (F-box protein 22): (potential, p 1.06e-4)
- PTBP3: (potential, p 3.54e-4)
- SMG1: (validated, p 6.55e-5)
- CTTN: (potential, p 4.54e-4)
- CCT5: (potential, p 1.36e-4)
- EPSTI1: (validated, p 6.59e-4)
- ASAP2: (validated, p 9.24e-5)
- RAPH1: (potential, p 4.45e-5)
- MMP28: (potential, p 1.13e-5)
- KNSTRN: (validated, p 7.28e-6)
- SNCG: (validated, p 1.84e-4)
- ARHGAP11A (Rho GTPase activating protein 11A): (potential, p 1.46e-4)
- DPP8: (potential, p 6.18e-4)
- BFAR: (potential, p 3.52e-4)
- FOSL1 (FOS like 1, AP-1 transcription factor subunit): (validated, p 2.56e-4)
- RRM2: (potential, p 3.66e-5)
- NOG: (potential, p 3.00e-4)
- FBXL6: (potential, p 9.40e-4)
- GLUD1: (potential, p 4.79e-4)
- KLK7: (potential, p 7.47e-5)
- CCL28: (potential, p 2.28e-4)
- EIF2S1: (potential, p 2.92e-4)
- ZDHHC5: (potential, p 2.06e-4)
- EFNB2: (potential, p 2.03e-5)
- PADI1: (potential, p 2.49e-4)
- H2AC6: (potential, p 9.32e-4)
- CA12 (carbonic anhydrase 12): (potential, p 1.26e-6)
- TCERG1: (potential, p 4.64e-5)
- TNFSF9: (potential, p 6.91e-4)
- EPHA2: (potential, p 1.75e-4)
- XPO1: (validated, p 4.44e-5)
- TRAF6: (potential, p 4.19e-4)
- DDX10: (potential, p 1.29e-4)
- AP3S1: (validated, p 3.06e-5)
- PTPRK: (potential, p 3.10e-4)
- UCK2: (potential, p 7.13e-4)
- SMAD3: (potential, p 2.38e-4)
- ESRP1: (potential, p 2.47e-4)
- H2BC18: (potential, p 1.07e-4)
- CASP14: (validated, p 6.14e-4)
- SPTLC3: (potential, p 1.28e-4)
- PHC3: (potential, p 6.12e-5)
- B3GALT5: (potential, p 6.95e-4)
- S100P: (potential, p 3.46e-4)
- TMEM44: (validated, p 3.05e-4)
- LY6E (lymphocyte antigen 6 family member E): (potential, p 5.59e-4)
- MIS18A: (potential, p 3.94e-4)
- OASL: (potential, p 6.23e-4)
- DR1: (potential, p 1.32e-4)
- RNF141: (potential, p 3.11e-5)
- SLC6A14: (potential, p 8.47e-4)
- CENPA: (potential, p 1.12e-5)
- EHD1: (potential, p 7.67e-4)
- ASCC1: (potential, p 5.19e-4)
- MRPL39: (potential, p 1.64e-4)
- DNAJC21 (DnaJ heat shock protein family (Hsp40) member C21): (potential, p 1.29e-4)
- TLR3: (potential, p 6.16e-4)
- RHOV: (potential, p 2.41e-4)
